GO term: peptidyl-lysine demalonylation
Species: Rattus norvegicus
Database: Gene Ontology annotations
Description: The process of removing a malonyl group (CO-CH2-CO) from an malonylated lysine residue in a peptide or protein.
Identifier: GO:0036047
Parent terms: is a peptidyl-lysine modification; is a protein demalonylation
Aspect: biological process
Evidence codes: ISS sequence or structural similarity

Genes annotated directly (1):
- Sirt5 (sirtuin 5): involved in, ISS
